Factor: ESR1 (estrogen receptor 1) (part 2 of 19)
Species: Homo sapiens
Database: GTRD 20.06
Method: at least one ChIP-seq meta-cluster of the factor in the promoter, -1000 to +100 bp from the transcription start site

Bound genes, continued:
LILRP2 AC026368.1 ESRRG DSCR10 ENSG00000266575 WDR27 ENSG00000254086 ENSG00000227492 ECHDC1 RN7SL797P AL513323.1 AL359881.3 ENSG00000279022 ENSG00000253465 HSD17B10 TNFAIP3 STPG3-AS1 MIR4782 SMIM21 ISYNA1P1 PRMT3 ZNF514 ENSG00000228665 OR9A1P ENSG00000265799
AL669970.3 MUC13 LINC02410 ENSG00000250972 QSOX1 ENSG00000221857 BNIP3P19 ENSG00000234703 RPL23AP26 AC015909.4 RTN4IP1P1 ZC3H7A CMTM5 RPL10P5 ARHGEF37 AC006967.2 ELAVL1 GLYR1P1 ENSG00000249207 LINC03048 RNU6-1230P SLC25A51 AL590235.1 AP000593.3 SDHAF1
ENSG00000274295 TBL1XR1 ANKRD31 HMGB3P10 LRRC47 TRBV5-7 ENSG00000279396 LINC01880 UTRN AC009996.1 AKAP8 MAPT ENSG00000255330 AREL1 ENSG00000255159 PNMA2 ENSG00000259546 SGO2 SYT3 ACNATP RN7SKP117 AC103724.3 ENSG00000243388 ENSG00000223457 ENSG00000260685
AC131210.1 AC011445.1 AL445307.1 ENSG00000223768 ENSG00000243368 LINC02603 ENSG00000224059 HSPA2-AS1 CNKSR3 PCDHB2 ANO8 MEIG1 ENSG00000236182 ARHGAP26-AS1 PRG4 AC073133.1 TMEM207 AL360012.1 AZGP1P1 RN7SKP254 ENSG00000228833 CEP170B MTATP6P4 AC007922.1 RN7SKP153
CGN AL357793.1 ENSG00000277469 AC080188.1 ENSG00000279611 RPS23P10 CCDC144CP ENSG00000234044 OR8D2 CCBE1 PRMT6 HPRT1 AC136475.9 FIGNL1 ENSG00000231069 HAUS4 KCNJ3 LINC02251 DENND4A PCBP1 ENSG00000229910 RNF186 ZNF407 BCL2A1 MPI
FAM167B ENSG00000225969 VN1R64P LINC00996 ENSG00000279284 UBE2J2 ENSG00000274397 GNPTG LINC01667 SNRK ENSG00000253723 NPM1P36 PRDM6-AS1 EHD4 RASGRF2 ZNF214 AC005899.6 PTP4A1 ZNF341 S100A15A IGHD1-7 EIF3LP1 APMAP ATG13 AC012501.2
BTG3-AS1 AC012184.1 AC008870.3 RPP25L MIR548AJ1 AC007221.1 ENSG00000219433 ENSG00000259381 RNF14P3 HTR2A-AS1 MTCO1P3 KRTAP1-5 AC008080.2 LOC124900370 KBTBD12 ENSG00000260766 EPCIP ENDOV ANKRD7 GOLGA8H LOC124904732 AL136360.2 RPL21P114 UROD PTPN7
LINC00708 AC005632.5 RAB6C-AS1 ENSG00000226045 SCN5A AL354949.1 ETFA RBMX2 ENSG00000249006 ENSG00000267733 ZNF793-AS1 ENSG00000215110 RNA5SP292 OGFOD1 LOC105372316 KRT8P50 LOC100533622 ENSG00000272146 AL451081.1 AL390866.1 LINC01802 AC021351.1 CAPS LOC100421364 ENSG00000262560
LGALS2 AL450468.2 SEMA6D-AS2 LOC101929538 ENSG00000236407 AC090260.1 CCDC186 OR7E105P CHI3L1 MIR8080 LOC100420325 VWC2L AC027281.1 H2BC6 ABCA9-AS1 AP001604.1 ENSG00000280400 ENSG00000230990 FO393415.3 RPS29P25 FETUB RNU7-18P ENSG00000249031 ENSG00000225442 AC010132.4
SOX10 AC004052.1 PCDHGC3 LINC02995 MIR6735 RBM11 JADE3 ENSG00000227110 LOC124902752 GALNT8 ENSG00000255958 RNU6-1101P AC068985.1 ENSG00000214727 CHST6 RPS15AP16 CCL18 MIR7978 LHX1 ARLN KRT18P29 PSMC2P2 NUMA1 AP000753.1 ALDOA
LOC100420205 FTH1P10 MIR210 LOC124900178 LDC1P EMILIN3 AC009961.1 RPL7AP44 FAM135A-AS1 AL359182.1 ENSG00000241622 RPS15AP20 ENSG00000241143 RNU6-139P ENSG00000276490 AC011611.2 RNU6-253P ENSG00000267415 LOC107985535 RNU6-15P RNU6-789P ENSG00000270200 ENSG00000279719 LOC105371009 ACOT4
ENSG00000253819 ENSG00000271099 PGAP2 DMRTA2 ENSG00000279295 TAS2R2 MIR5681A LINC02720 OCIAD2 COL4A5 EEF1B2 KRT18P37 EPS8L2 ING3 ENSG00000226944 AL353771.1 OR2F2 ENSG00000271486 AC018695.4 ENSG00000259699 TMPPE ENSG00000259093 GPR17 LOC102723690 HECTD1
LGI4 RNU6-1128P IGHD2-21 ZNF578 LOC100421308 ENSG00000259685 IGHV3-36 MARCHF11 ENSG00000279653 AC012676.4 AL132642.1 SNORA6 ENSG00000219608 ENSG00000280390 MIR30A ENSG00000233040 RPL6P5 LOC124905258 HOXD8 NGFR-AS1 ENSG00000249152 AC127496.3 MIR541 ENSG00000279030 AC006581.1
SEMA6A-AS2 C8orf17 TEKT4P3 TSPYL5 ENSG00000279384 LINC01605 ENSG00000230026 SLC5A12 GRIK3 ENSG00000213177 ENSG00000225506 EN2-DT CCDC112 HCG25 BCS1L GRINA MTCYBP41 TRBJ2-6 AC111170.1 UCK2 ZNF890P HLA-DPB1 APBA1 AC092747.1 RN7SL28P
AC018635.2 RPL17P38 MC4R PPFIA3 GPN3 IGHG3 ENSG00000280560 FKBP9 CCNB1IP1 MIR545 AC079336.1 ISL1 CHRNA2 TMEM11-DT CYP27C1 ENSG00000223455 ENSG00000238138 PRICKLE2-AS1 GATD3 ANKRD11-AS2 RN7SL267P MDM2 PCDH19 C1orf50 ALG1L8P
SNORD115-8 TIMM23 SPHK2 AC026108.1 AC100814.1 ENSG00000232314 TSSK6 AC023469.2 LINC00243 ENSG00000226016 FUT9 RNU6-621P OTULIN-DT TBC1D28 ENSG00000271048 AC015522.1 OR4N2 OR6K2 ESRG AL121901.1 SNORD88A ENSG00000265262 ENSG00000225582 GPR107 COMMD8
ENSG00000262651 PYCARD IGHEP1 TMEM200C ENSG00000215007 AL450313.1 MALAT1 ENSG00000231184 U47924.2 ENSG00000276496 ENSG00000248528 NOTUM ENSG00000274775 PUS1 ENSG00000252868 LOC105376292 ENSG00000267321 RPS27AP5 ENSG00000279193 ROBO2 SIAE MYH11 MARCKSL1 ENSG00000232549 FREM2
ENSG00000229836 LOC124900448 NONO CCDC86-AS1 SF3B2 LINC00500 ENSG00000228372 PEBP1 ENSG00000278963 ENSG00000226364 SOX7 LOC124900208 ZNF747 TRGVB HLFP1 HIGD1AP6 ENSG00000241358 OR5C1 AC090377.1 AL161785.3 AC090425.3 ENSG00000274344 RN7SL393P MIR648 RPS6P15
AC016994.1 AC239727.1 ENSG00000226677 ENSG00000240265 ENSG00000258540 LOC100287840 ENSG00000272277 ENSG00000279925 LOC101927608 EEF1GP8 CTNNA2 C1GALT1 ENSG00000280024 ENSG00000254791 ENSG00000235219 AL031775.2 PARK7 BEX3 MDH1 LOC100421259 LINC02893 AP000941.1 ENSG00000225839 LOC124900229 RPS26P31
AP001330.1 ENSG00000275161 MIR544B WFDC3 ENSG00000262920 RNF166 AL162384.1 AC023824.1 IL31RA ENSG00000271040 XPOT TRBV15 PKNOX2-AS1 LOC124902923 ENSG00000267661 AL357936.1 LINC02024 GSTM1 MIR5739 ENSG00000238049 TJP1 GAST RPL19P20 CREB5 LRIG3
ABI1 AP006333.2 ENSG00000278913 ENSG00000278237 FOXO1 SLC25A22 AP000892.1 RGP1 ENSG00000259970 ENSG00000249176 PAGE2 OOEP ENSG00000234337 AP001626.1 SNORD36B AC020913.3 NIBAN2 SCAND3-AS1 PAK4 SGSM1 MIR1302-8 AC108058.1 VSIG10 CSTA TMEM139
MAP3K8 ENSG00000200312 ENSG00000271483 AL603840.1 TOX4 LINC02626 LINC01644 OR5BT1P MILR1 LOC101929532 ENSG00000251627 AL354694.1 PLEKHJ1 SLFN12 AC087439.1 hsa-mir-423 C2CD2L ENSG00000224614 AC015631.1 ENSG00000223487 ENSG00000252284 AL671710.1 DRC1 OSCP1 XPO7
ENSG00000242915 PROS1 ENSG00000279269 ENSG00000224943 DOK5 AC079322.1 MIR4694 MFSD6L ATG4A ALDH7A1P1 SNAP91 UMAD1 AC140118.1 USP24P1 GARIN6 RAMP2 KIF18A ENSG00000257231 EEF1A1P25 RAB1A MED6 PCNP RNU7-144P OR8T1P LINC01235
OR2V1 GMDS-DT TP53BP1 SIRPG HMG20B SNHG25 ENSG00000269403 RNU6-35P ENSG00000185074 ENSG00000258556 UMOD RPS3AP24 ZNF644 RBM25 KLRC3 RN7SL570P PKIA FAM43B ENSG00000274197 TMIE LRRC52-AS1 ENSG00000278054 ENSG00000229336 LOC105370532 LINC02945
RNU2-39P B4GALT5 RASGEF1A SERPINB11 LOC100533653 MIR5693 GPAM AC025437.4 LAS1L OR9A2 MIR376A1 RN7SL494P TRBV6-1 KIF20A GRK1 ENSG00000215067 MNS1 FAM225A MCFD2-AS1 AC022973.5 SLC6A5 SLC9A7 HMGB1P12 ENSG00000278480 SEL1L3
MIR185 L1CAM-AS1 SNHG20 ENSG00000283368 LOC124900538 RNU4-84P ENSG00000217897 AC006960.3 AC004771.2 RNU1-42P RNA5SP425 KLLN RNA5SP403 ENSG00000236643 MRPS6P1 PIP5KL1 RNU6-766P LOC102723305 SPAST H4C8 GJD2-DT PRKCH ENSG00000259843 AC015712.1 CACNA1B
RAP2CP1 ENSG00000230953 HDC AC016716.2 KCNK1 MRPS10P2 SNORA70D ENSG00000273184 TAS2R7 MIR4437 RNU6-417P STYXL2 TAPBP AL162151.1 AL121987.1 TWF2 LINC00886 AC005323.2 LINC02429 PSMF1 RNU6-287P AL359649.1 APEH MIR4673 SLCO1B3
MISP BNIP3P8 RNU7-173P AL357127.1 LOC730668 MIR6788 RN7SKP186 CCT2 ENSG00000224486 MIR5087 EIF3K ENSG00000237979 PLEKHH1 ALOX15P2 AC027682.6 TSTD3 PPIL3 ENSG00000225176 ZC3H6 G3BP1 SKA3 SLC30A8 ENSG00000257078 APOL4 AC016773.1
AP001372.3 NBEA PEX16 RNA5SP249 SLCO2B1 UNKL-AS1 MIR4656 ENSG00000271022 OPA1-AS1 NHLRC4 MARS1 AP001434.1 ENSG00000216753 LILRA6 LRFN3 GSK3B P2RX2 ENSG00000230865 C6orf15 LINC02235 AC087276.2 PEX3 AC245060.2 ENSG00000229642 AL391069.1
ZNF287 JOSD1 NSMCE1 ACE3P PTMA RNU1-16P ENSG00000250238 AC245036.5 LINC01363 ENSG00000255949 RIN3 ENSG00000241228 ENSG00000255239 HES4 BX072579.1 ENSG00000258892 AL356966.1 TMEM14B-DT AC105105.4 ATAD2B OR2AI1P ENSG00000240404 RNF135 NBEAP4 LOC100420347
ENSG00000262810 ENSG00000274317 ATG3 MYL4 SLC66A1LP ENSG00000226048 MIR4681 TSSK1B ENSG00000257159 AC078906.1 DIRC3 ENSG00000261810 RPL31P24 AC010387.1 AL391422.2 PET100 LOC339685 ENSG00000234558 IER3IP1 CDRT15L2 RIIAD1 RNU6-782P ENSG00000254502 CST9L TBATA
ZNF479 OR6C4 AL078605.1 MIR4278 TENT2 LBX2 NOL3 ENSG00000213703 ENSG00000254481 ENSG00000260812 SRP68P1 RNF113A ENSG00000279071 MSH6 SEMA7A ENSG00000259569 AC099753.1 BIRC8 ENSG00000275387 TSACC CCDC196 ACOT8 POM121L13P ENSG00000275856 ENSG00000260519
ERICH4 RNU6-1052P UBE2U CHIAP1 SNORA22B CENPK CDK5R1 ZC3H18 LOC100420385 ENSG00000256927 ENSG00000230845 FYN THOC7-AS1 MIR4713 AL365295.1 ZNF8 WWTR1 RNU4-81P OR7E130P ENSG00000215418 RPS7P9 AC005225.1 EDA2R EIF3J ENSG00000241146
AC026458.2 MAP3K12 SDSL FRG2IP LOC102724479 ENSG00000256632 CHST2 MIR5008 ENSG00000263731 LOC124902572 KAT5 OR6C1 ENSG00000251661 AC106892.1 ENSG00000260488 ENSG00000233304 ZNF239 ABHD3 RPS28 ENSG00000223349 IGHVIII-67-4 ENSG00000237786 AL389889.1 ENSG00000241043 RPLP1P13
METTL22 PANX1 RNU6-532P COX6CP14 AC092954.1 ENSG00000280154 TAS2R38 RNU7-197P NOTO RNU4ATAC18P KRT18P41 AC055720.1 SIRT1 AC098649.1 ENSG00000265233 SS18L1 LINC01637 MIR193A OR2I1 ENSG00000280571 C3orf22 ARPC1A LINC02466 RNU6-1183P ENSG00000225762
F2RL3 AC138512.1 ASZ1 SERPINB12 RPS8P7 ABCF2P2 ENSG00000258967 ENSG00000273025 RPSAP54 DDAH2 ENSG00000262304 ENSG00000063587 VN1R68P NBPF1 TLCD4-RWDD3 AC012055.2 RN7SKP241 SNORD116-1 ENSG00000274717 AL592430.2 LRP5L ENSG00000261094 OR1K1 ENSG00000237674 ZNF292
FDPS ENSG00000256968 KLHL25 AL589745.2 ENTPD5 ENSG00000214265 AL137244.1 TAGAP-AS1 FANCB CPSF1P2 HMGB3P14 ENSG00000279700 LINC02138 HSPE1P27 RNU4-25P ENSG00000279209 LOC105375992 MIR3612 MIR4669 AC024563.1 MIR604 LOC124900210 ENSG00000254387 LOC124900473 ENSG00000211808
TRAV17 RPL9P15 TTC24 TOP2B ENSG00000272981 ENSG00000224301 HNRNPA1P21 CACUL1 CFAP100 LOC105371143 ENSG00000261580 AF107885.2 RIPOR3 PPIL1 ZNF385D-AS1 ACTR3 MIR6821 ENSG00000254949 ENSG00000251529 ENSG00000279979 ENSG00000274709 RN7SL535P PMS2P1 ENSG00000214455 ENSG00000250929
FASTKD4 AP002807.1 ENSG00000212978 RNU7-190P ENSG00000275733 AC012213.4 RSAD2 SIKE1 DDIT4L-AS1 ENSG00000250347 SLC7A13 RPL13AP18 ZNF441 DHX40P1 GRHPR RNU6-1306P MANEA ZFYVE27 RN7SKP142 ENSG00000261485 DSC3 PHKG1P3 ENSG00000258425 FBXO46 ATP13A5
LOC105379230 RGMA CTNNA1 STIP1 EEF1A1P19 CCNE1 ENSG00000270690 RNU6-229P MVK AC007570.1 ALDH1B1 PIK3CA ENSG00000242640 HAUS1 UNC13C AP001042.2 AL713923.1 ACY3 LOC100421651 SST MRTFA ENSG00000228506 BEND5 ENSG00000224839 DPP10
UNC5CL NTM-AS3 HPSE OR5B3 ENSG00000249157 RNU7-8P BTBD16 ENSG00000259130 MTRFR RN7SL560P MIR4696 CLN8 SCO2 CYB5R2 ENSG00000196383 TMEM38BP1 LINC01728 DEFB109F MICF ZNF142 ZNF134 DUSP12P1 PGRMC2 RNU6-928P AC091729.2
PSMG3 ENSG00000229228 LOC107986277 LOC100421658 TIPE3 ENSG00000256826 PCDH17 AMFR LINC00898 ENSG00000227907 ENSG00000251182 MIR4307 ENSG00000197794 ENSG00000260247 CMTM7 CNIH4 RN7SL754P ENSG00000226273 RN7SKP292 RN7SL174P ZEB2 KRTAP10-6 LSP1 ENSG00000265907 ENSG00000273062
RNU6-1099P AP006295.1 AC025423.4 AC012366.1 RNU6-765P LOC107984322 ENSG00000270587 AC106872.9 MOB1A ENSG00000224219 SCARNA15 LINC02624 CRAMP1 PITPNC1 NAGPA-AS1 ALG11 GPR158 H2BP9 LOC124905013 ACAP3 ENSG00000259064 ZNF771 CBLIF ATP5PB AC090912.1
CNTNAP5 RNU6-857P LINC02323 PCDHB7 TDRD7 AC099508.1 H2AZ1 MTND5P20 CRYGGP ENSG00000259702 OPRK1 HAPSTR2 INSR FYCO1 SLC46A3 WBP4 HAUS6P1 ENSG00000275071 ENSG00000258785 SHISAL2B RNU6-298P AC073486.1 ROM1 AC092720.1 MIR6753
MIR1291 FYTTD1 LOC390251 TUBB6 ZNF710-AS1 RFX3 BDNF-AS ENSG00000234999 ENSG00000273030 PLCE1 RPL32P22 AL022313.2 ENSG00000268205 RNU4-49P TRMT44 HSPA6 MIR887 BNIP3L DNPEP-AS1 RNU6-1159P AC010196.1 ADPRM MAPDA SERPINI2 AL390816.2
ENSG00000258711 LCA5 MIR6746 AL390786.1 RNU6-858P ENSG00000254618 ENSG00000236248 LPAL2 FDPSP3 APOOP2 ENSG00000235500 ENSG00000171483 ENSG00000250672 UBXN7-AS1 LINC01812 ENSG00000235512 ENSG00000236105 ZNF818P AC078889.1 LOC101060035 TPSB2 PCSK2 ERCC5 LOC100131041 LINC01011
FGF9 LINC00648 AC007686.2 ST6GALNAC1 HOXA3 C16orf82 GP1BA AC013356.2 MIR3927 MARK2 B2M ENSG00000233255 ENSG00000218803 AL138895.1 RASA4B ENSG00000227163 FAR2P2 RPL27P7 MRGPRX13P ENSG00000250636 NECAP2 TEX56P AC087239.1 S100A7P1 ENSG00000238156
ENSG00000279907 AC027277.1 ENSG00000236437 OR5H1 CPSF3 MIDEAS ENSG00000260806 RUBCN ENSG00000215288 ENSG00000216331 RNU6-1057P LOC124903852 ENSG00000274321 AC051649.1 ELL ALG1L1P COBL AC138230.1 ENSG00000237451 CCN6 CHRNA7 ENSG00000213018 AC004466.1 BTN3A3 ENSG00000215317
TLN1 SMCO2 ENSG00000274269 SNORA75 ENSG00000224222 ENSG00000280890 ENSG00000280393 MAP4K5 AC009088.3 RNU6-656P GTPBP4 ARRDC3 PAPOLB ENSG00000226557 TPPP3 AC105398.1 ENSG00000259096 AC084030.1 AP003027.1 ENSG00000188765 LINC02833 AC005520.3 ENSG00000249465 ID3 CYLD-AS2
AL161729.1 EMILIN2 SMARCD1 STKLD1 ARHGAP17 AC055855.1 ENSG00000215369 ENSG00000266858 LINC02217 AC004253.2 SLC23A3 RNU6-1296P RNU6-879P MIR7848 BRPF1 RTL1 AL358781.1 PXN-AS1 ABHD14B ELOA3D ENSG00000267375 ENSG00000224640 RPL23 SUCLA2P2 RNU4-1
LINC01877 LOC107984195 LINC02145 DCDC2B ENSG00000237844 AL132822.1 TTC39DP SNAPC3 ATG16L2 ENSG00000262302 ENSG00000225665 ENSG00000283495 SEPTIN10 MIR4460 AC022145.1 AC015936.2 MFAP5 HIKESHI GCAWKR OR2T11 ENSG00000280148 SLC25A5P1 ENSG00000260213 ENSG00000277867 RBM10
ENSG00000280232 AL163953.1 LINC02309 SEPTIN7P2 LOC124900530 AP001046.1 AL592148.3 AC091814.1 ENSG00000229101 TNFRSF10D LINC01692 ZNF699 C1QTNF6 ALDH1A3 OLIG1 ENSG00000235449 CDK20 TTC29 MIR3176 LINC01124 MMP9 NMRAL2P ENSG00000236493 MT-TS2 MTCYBP39
LINC02142 PARAIL RPS3AP19 ANKFY1 ENSG00000279361 ZC3H13 AL591643.1 CLEC12A-AS1 TRAM1 ENSG00000202260 SRP14P4 SNORD2 LINC01429 RBM33 AL157871.5 PURB Z73495.1 ENSG00000259100 MT-ND2 UQCRC2 COLEC12 CLTC AC008264.2 PRELID1P1 SLC44A3-AS1
MTND4P22 AC008622.2 MIR1297 ARMC5 KLF2 GDAP1 TPD52L3 RN7SL11P ZBTB16 AC002128.2 AC022511.1 ENSG00000228430 ZNF512 RESP18 HPCA AP001160.3 LINC02193 TRGV10 MROH6 GTF2IP12 FKBP10 RNA5SP54 GSTA2 PFDN1P2 TTC14
MTCYBP8 ENSG00000228782 AC007378.1 LOC100421165 ENSG00000280002 ENSG00000224858 SSNA1 ACHE AC005391.1 ENSG00000236255 CCR12P LOC100289230 LOC124900334 RHOG METTL18 AC087627.1 EPS8L1 MIR6795 EIF3EP2 TET2 GARRE1 ENSG00000215326 AL513211.1 GAS2L1P2 AC099314.1
AC117945.1 ENSG00000260735 LIFR-AS1 AC105020.5 ENSG00000176232 UBE2V1P4 C4BPA LOC124901508 ZXDA IL7R AL079343.1 TMTC3 DCAF15 TMSB15A SNX20 AC027607.1 DOCK5 AC209154.1 FRS2 RNU6-140P FSAF1 PRRC2C ENSG00000236141 LLPH RNU6-374P
AL031666.3 IRF3 ZNF460-AS1 AL035409.1 AC090125.1 LAPTM5 ORC2 RPL7AP81 LHPP LINC01600 RNU6-216P KRT18P12 ENSG00000259269 ENSG00000235218 GPR20 ENSG00000229032 IGHE UBE2J1 ENSG00000261226 MYH14 IL1RAP AC113391.1 RNY1 LOC124900450 ENSG00000253919
KLF7 RNU1-150P B9D1 CKM HINT1 ENSG00000261299 ENSG00000249418 AL139424.1 AF131216.4 MYH7B ENSG00000255286 AC018521.4 AP001318.1 ENSG00000250331 MSC ATF7 ENSG00000253606 ENSG00000254246 ENSG00000248215 ICA1L RRN3P4 TIMMDC1 VMA22 RDH10-AS1 NRIP1
TMPRSS4 ENSG00000237877 TNFSF4 FHIP1A ENSG00000224505 FAM162B FOXN3 AC121764.2 ENSG00000249069 LOC105372040 CLEC4OP AC011500.3 AF001550.1 MIR95 AC097532.2 AL096799.1 ENSG00000250728 LOC124900363 STEAP2 RNA5SP511 ADAMTSL3 PALB2 TBC1D2 TBX15 MRPS31
RBISP4 AC005884.2 FMO2 TMEM198B ENSG00000253413 ENSG00000227568 ENSG00000257844 ENSG00000279077 ENSG00000256151 AL049794.2 ENSG00000235775 SCAPER AC005609.4 AC006974.2 ENSG00000261151 MAGI1 ENSG00000254692 RN7SKP157 ADAM15 ENSG00000228065 RPS3AP3 CBLN4 STRIT1 NRG2 DNER
ENSG00000282651 ZNF451 SHISA9 ENSG00000205056 LAT AC008627.1 IFT54 RNU6-327P PIH1D1 LOC124900265 CRIPTO RNU4-15P CD300E RPL21P95 MCM10 ENSG00000250692 ENSG00000214144 LINC01419 PPP2R5D SOD3 MIR32 AC018755.4 CCNO AL353612.1 RAB3C
ENSG00000258384 RNU7-24P RBM39 SLC35F3 ENSG00000233111 AL596247.1 AL050343.2 ENSG00000236695 AC112198.3 CFAP68 AC136475.4 CALM1P1 MIR4303 LOC100421273 ENSG00000279767 SLC1A6 OPN4 AC006538.1 RPL22P23 TMEM256 ENSG00000255835 LINC02186 MIR4717 AL451085.1 FDFT1
ENSG00000245910 CD302 RNU6-1065P RPL5P10 RNF212-DT ENSG00000254638 CASC20 TEKT1 ENSG00000276685 ENSG00000237382 BSX AC239804.1 SNRPEP9 RUSC1 ENSG00000274527 MSI2-AS1 AC139887.3 LINC01608 ZNF302 ZNF112 LOC102723335 ZNF2 ENSG00000274549 TIMM44 TRAPPC13
LOC105374328 SMCO4 OR8K5 DCBLD2 ENSG00000280446 CPLX1 ENSG00000214659 ENSG00000227706 ENSG00000280241 ENSG00000225678 RN7SL303P LINC02348 LOC100420899 ENSG00000272508 ATP5PDP2 ENSG00000259050 LOC124902568 MEN1 RWDD3-DT ENSG00000174977 LHX1-DT PFKP ENSG00000218537 TEDC2 AC005180.2
PRRT1B MIR6085 MIR1264 RN7SL118P ENSG00000258777 ENSG00000239227 HOXC11 PLEKHM3 AC073257.2 MT1P3 AP000892.3 AC118758.3 RNU6-529P AL133268.3 FZD9 PRPF38A RN7SL766P RN7SL625P OR1B1 ENSG00000250523 SMTNL2 AC010163.1 HMGN1P9 OLFML3 EMX2OS
TMEM89 MRPL33 RMP24 AC008825.1 METTL13 RPS12P24 AC135178.4 LOC124900438 ENSG00000218757 SORBS2-AS2 MIR4307HG ENSG00000257570 ACSBG2 AC009139.2 SAT1 AP006621.2 SDC3 NLRP7 PARP4P3 ENSG00000226242 ENSG00000280352 C12orf42 ENSG00000267530 ENSG00000270304 ENSG00000259655
COP1 ENSG00000280537 IL36R ENSG00000229792 ENSG00000214546 RAB33B RNA5SP209 ENSG00000226355 TATDN1 MTCO1P40 CASP1P2 WDR64 RPS2P32 LINC02818 AC132825.2 MEOX1 LRRCC1 RNA5SP69 RNU6-206P VPS35 LCT SPINK5 LINC02310 ENSG00000279732 ENSG00000228918
CPLX2 ENSG00000279834 MIR4264 ENSG00000271711 MIR3907 PLIN3 RNF144A LRRC32 AC008083.2 TSPAN9-IT1 WEE2 XYLT2 TRANK1 SLK DTD2 RN7SKP33 PLCH1 ENSG00000219039 SLC22A16 AACSP1 TP53TG3GP ENSG00000259288 CCR7 NANOGP8 LINC02621
RPL35AP14 HCG9 DIPK2A ENSG00000270591 ENSG00000234060 UFSP1 ENSG00000256004 RPL21P86 CFAP210 CHLSN FLNC ENSG00000246095 RILPL2 CLPSL1 MTND5P33 AC027801.1 MIR1255B1 GPS1 AC245519.2 ENSG00000180019 FNDC11 TBCC TTC27 AL732437.1 MIR5100
AGFG1 ENSG00000267681 SH3KBP1 RDM1P5 SHPRH RNA5SP174 AL359715.1 EPIST MIR181A1 AL449983.1 ENPP6 ENSG00000249485 STARD6 ENSG00000262147 ACTG1P16 ENSG00000235888 AC129507.3 HAPLN3 AC108467.1 AC079031.1 AL035045.1 CHTF8 AC000068.3 PLA2G15 ENSG00000280057
AC069209.1 PSME3IP1 IGHV3-74 ENSG00000283533 ENSG00000232220 CREB3L1 RNA5SP366 DEFB128 RPS10P31 MATN3 RIOX1 ENSG00000277460 SUGT1-DT ENSG00000235408 MIR6763 TRBV5-6 MMP10 LINC02195 AF064860.2 GNAS-AS1 LOC101929536 MIR5707 RNU6-919P ENSG00000228530 SLC5A4P1
AC021422.1 ENSG00000273341 BIRC6 ENSG00000223479 SLC6A16 AF131215.5 RNF44 IGLV1-47 CCDC22 ENSG00000251433 PALLD AC005779.1 AC126365.1 ENSG00000203413 H2BC5 DYNLT1 LINC01933 RNU6-97P SERPINA3 BMPR1A ENSG00000255073 ENSG00000254313 ENSG00000242073 AMD1 HBZ
AC008895.1 AD001527.1 AC092953.2 ENSG00000253623 MIR6807 CFAP96 CCDC166 TCF12 LOC100131425 ENSG00000250979 RNU1-104P SLC27A5 ZNF213-AS1 SYNPO2L RNA5SP286 AC105227.1 ENSG00000172746 ENSG00000275674 MEPE RPSAP13 LINC01932 RNASE3 PROSER1 RPS15AP6 ENSG00000270612
ENSG00000259035 ENSG00000274637 EXOC3L1 ZSWIM1 FXYD6P3 AC068418.2 RPL22P3 TERB2 LOC101927468 CPEB4 NUPR2 AC091212.1 ERC1 HES6 RNU1-124P NAA38 ENSG00000235370 BX284656.2 RBM33-DT AC091564.6 AGAP2 AC120498.8 SMC3 ENSG00000248126 AL162713.1
ENSG00000254944 DAPK1 BPGM AL353658.2 AVPI1 AL356859.1 ENSG00000264431 EEF1G SAE1 KBTBD6 MTAP AC005197.1 ENSG00000257359 SLC12A9-AS1 RAI14 SERPINI1 LOC124904863 HRAS SNORD113-7 AC010503.1 SERHL DDX55P1 ZBED6 ENSG00000213772 DGUOK
AC008456.1 NOD2 AGGF1P8 WFDC11 MTCO3P8 HEPACAM RSPH10B2 AP001178.2 RPL9P11 NRSN2-AS1 ENSG00000255318 COL8A1 MARCHF10 INPP5J DRC2 MIR744 NR2F1 CAPG RNU6-322P SFT2D3 ZNF594 ENSG00000228624 ENSG00000273046 GXYLT1P7 RABEP1
ENSG00000213122 HDHD2 POLR2J4 JAGN1 IL6R-AS1 COMMD4 ALMS1-IT1 RNU6-915P ENSG00000280187 ENSG00000275675 ENSG00000231070 MIR140 COQ7 ENSG00000237137 SELENOF AC079943.1 RNU6-90P ENSG00000274259 ENSG00000270393 MAEA RNU6-148P ARAP1 ENSG00000214820 ACYP2 AL807761.3
AC063944.3 LONP2 RNU6-592P ENSG00000276923 LOC124901037 ENSG00000278382 PPP1R3B CPLANE2 AGAP1-IT1 ENSG00000276019 RPL12P49 ENSG00000234551 AGPAT1 ENSG00000268149 FBXO2 ENSG00000253653 ENSG00000224087 IBA57 AC079906.1 ENSG00000235141 ENSG00000228482 RPS2P33 RNU6-1116P ENSG00000223377 ENSG00000258011
ENSG00000265401 METTL21AP1 ENSG00000213785 GABRQ ACSL3 NOG XRCC3 LINC01990 LINC00393 ENSG00000250770 ENSG00000213561 RNF169 ENSG00000233609 ENSG00000271332 ENSG00000218029 LOC105374642 AL353052.2 DIRAS2 IFNA2 RBM47 ENSG00000243295 UBR1 ENSG00000228839 EPO NOXA1
ZNF177 ENSG00000248676 CLDND2 RPL21P9 PRRX2 LINC02418 UBE2V1 SCAMP3 AC139100.2 H2BC9 OR4M1 UBBP4 ENSG00000237444 ENSG00000223419 CNN2P10 CAMTA2 AC104350.1 ENSG00000213946 ADAMTS7P3 STPG2 ENSG00000258925 ZP3P1 ENSG00000283511 BNIP3 AL121768.1
ESR1 UGT1A11P ENSG00000275414 CPNE3 OR4C46 PDCD7 DTL ZBTB6 MIR4481 ENSG00000200783 AK4P5 QRSL1P1 AC006581.2 RNU6-882P NCAPD3 RNA5SP437 IL6-AS1 ENSG00000218502 ENSG00000259513 ENSG00000231369 ARHGAP40 RNA5SP460 CLVS2 CD300LB ENTPD2
SNRPD3 MPHOSPH6 LOC124902897 AC022144.1 ENSG00000261723 KRTAP9-4 RESF1 ZNF492 REXO2 ENSG00000274601 RNU6-1093P PIN1 RBM22P4 AL354733.2 AC090578.2 MIR203B CTSBP1 RPL7AP72 RPS26P27 CDH18-AS1 C7orf25 MIR1205 STH RPSAP6 SNORD70B
ENSG00000259358 AL008723.2 CHCHD2 DSEL-AS1 UBE2G1 AC090527.3 RP1 KHDC1 HYCC1 AC005592.1 H3C1 DNMT1 SLC38A2-AS1 ZNF443 CHRND CD44-DT AHSA1 MIR3125 MIR4281 SLC2A9-AS1 AL450306.1 TMEM92-AS1 CDK8 AL031674.1 COL21A1
SIGLEC11 ENSG00000225105 PGAM1P6 CPT1B NT5DC1P1 AL353732.1 ENSG00000266820 RN7SL503P EPHX2 LINC00570 CZIB ENSG00000268105 C5 APP-DT ENSG00000227864 ENSG00000273894 AC128707.1 RP9P DRC3 AC009487.1 MTND5P17 EIF4G3 ENSG00000213724 AC092611.3 TLE5
CD2BP2 C3orf86P AC008569.1 ENSG00000253264 LINC01318 IL22RA1 ENSG00000228611 RN7SL513P CHTOP ENSG00000259489 UGT8 AC104664.1 AC073127.1 ENSG00000279809 NDUFA1 ENSG00000279755 RN7SL111P PHC2 RNU4-39P ISLR2 ENSG00000224497 ENSG00000241318 CLP1 STXBP4 ENSG00000224764
VWA8P1 H2BC10 AC092810.3 C20orf144 SNRPEP8 MIR5194 SRPRA TAC4 BRIX1 GNB3 ENSG00000235044 ENSG00000267583 ENSG00000225701 LINC00261 AP001547.1 ENSG00000224933 LOC124900561 CCDC144A ENSG00000259109 SEPTIN7P1 AC069234.2 ENSG00000228814 ENSG00000280329 TYMSP1 RNU6-14P
OR10G3 CRMP1 LOC100420298 MTND6P22 AP003174.1 ANKRD30A ZNF682 TRAJ10 RN7SL638P GUSBP1 ENSG00000231150 PARM1-AS1 LINC00240 MTND2P15 SPACA5 ENSG00000254789 COL7A1 KCNJ9 RNU6-396P OFD1P17 ENSG00000226149 ENSG00000231120 AP001267.1 LOC105378209 NMBR
PAFAH2 ENSG00000259162 PPATP1 AL136295.7 IGFBPL1 ABCC11 CIB3 FGFRL1 ADH7 ENSG00000228547 FAM21EP LINC02261 MIR6767 PDAP1 ENSG00000233542 ENSG00000229976 KRT8P15 IL19 TBX5 VMA21 LGI1 MIR183 ENSG00000229919 LOC124903590 LPGAT1
CA14 RPL19P7 NLRP12 AP000146.1 ENSG00000275592 HNMT ENSG00000259229 RPL21P3 ENSG00000257342 C8orf88 ZNF787 ENSG00000248682 ERI2 ENSG00000259347 ENSG00000234384 ENSG00000278484 BTF3 AC021016.3 DNAJB5P1 F10-AS1 AC048383.1 RNF187 PSMC1P5 NALF2 SELENOS
FOXS1 ENSG00000264574 CCNB2 LOC100128770 RPL7P39 AL355312.2 LRRC7 ENSG00000235636 CRAT37 ENSG00000253333 DDIT4-AS1 ATP8B4-AS1 LOC124901189 SLIT3 ENSG00000250115 MIR3665 LINC03122 ENSG00000237875 AC113355.1 CYP51A1 ENSG00000255104 RPL17P4 MIR1537 VPS26A ZNF516-AS1
RNU6-48P RNU6-380P ENSG00000256566 ENSG00000250061 RNU2-18P SLC25A18 CAPN3 CUX1 CLEC17A MTCO1P45 C1orf53 ADGRL1 CCL28 MBD3 AC068134.2 CSNK1G2 RNU7-12P TREM2 GAB1 ENSG00000213673 RN7SL465P LOC124904642 AL359233.1 NAGLU MTND3P10
RASEF AC008056.1 RNU7-65P RNF216-IT1 RN7SL351P MADD RPS10P15 LOC105371046 S100Z SYNCRIP MTND4P15 ENSG00000250576 ENSG00000224820 GTF3C2-AS1 ENSG00000259348 ENSG00000219565 EFNB3 ING5 ENSG00000229407 LINC00317 AP001020.2 LAMA5 OR6S1 ENSG00000241095 GHSR
ENSG00000224400 NDUFA11 CSTF3-DT ENSG00000224535 KAT2A DELE1 FOXN3P1 MEGF8 AC104135.1 KCNK5 ACSF2 RPL27AP8 GLIS3 RN7SL608P ENSG00000257723 ENSG00000254412 ENSG00000283422 MRRF FCF1P4 ANXA6 EIF2S1 CA10 GFI1B RBIS DELEC1
RPL13AP16 RAD1 SLC39A7 MRPL37 EHD3 ENSG00000215482 ENSG00000279756 ENSG00000271918 CDKAL1 PLCG1-AS1 BX119904.2 NKX1-2 OPRPN ENSG00000253568 LINC01574 ISX RPL5P30 CYP26B1 ENSG00000260742 ENSG00000271230 ZNF277-AS1 COG5 EXTL3 XAGE-4 AC000032.1
BX470209.2 ENSG00000215478 ENSG00000214192 ENSG00000276859 AC005277.1 KRT8P35 ENSG00000256171 ANLN VN1R96P ARPC4-TTLL3 FAM169BP LOC101929130 TRIM36 MIR652 PIWIL1 DBI ELP2 CCDC13 AK6 NSUN5 ENSG00000271499 RCAN2-DT SMG5 OR6M2P AC093334.1
MON1A ENSG00000250258 GOLGA2P11 PACRG-AS1 LY75 AMZ2P1 LZTR1 PCNX1 ENSG00000269939 GPR119 C19orf12 STK38L ENSG00000227438 TSC2 GLMP RPL17 FAM149B1 ENSG00000227491 TROAP RPH3AL AC010536.3 BCRP2 DHX57 ZCCHC2 ATF7-AS1
SEPTIN1 ENSG00000249316 FAM209B IL21R AC025287.3 RIN1 WFDC8 TMEM202 TENT4A LINC02204 PCP4L1 LYPLA2 ENSG00000250535 TMEM240 NCAPG CAMK2B C22orf42 ENSG00000236894 ENSG00000214581 MIR3152 EFL1P2 ABCC3 ENSG00000239828 GNPTAB AC073578.2
ENSG00000270980 SNX4 CBX2 NHLH1 AC099518.2 ENSG00000234091 FZD3 LOC100288853 ENSG00000233859 AC011509.1 LINC02873 AC004584.3 AC092941.1 GRPR SLC12A8 LOC391768 NUP93 NORAD TICRR UBQLN4 LOXL1 ENSG00000280438 ENSG00000267658 RNA5SP34 RNVU1-2A
RAB25 RNA5SP378 LINC03062 TRBV7-7 AC027575.2 MIR4505 RGS12 AP3M1 SRD5A3 SNORD56B GRAMD1C AC100793.4 IL18R1 NDUFB2-AS1 RPL36AP1 G3BP2 ENSG00000264630 ENSG00000224778 EP300 AL590666.3 AGMAT PLAC9 RBM46 RPS3AP54 USF1
ZNF461 NME5 AC005104.1 CDH11 AC007823.1 RIPK4 SLC24A3-AS1 XIAP TSPAN18-AS1 ENSG00000256263 AC089998.2 RN7SL150P AC011389.2 ENSG00000227081 PHF8 HM13-IT1 ENSG00000228432 SAR1A ENSG00000248101 LINC02845 IGHV3-32 ZNF20 CLECL1P ZNF182 ENSG00000225386
EDARADD KLHL34 GHITM TTC9 AUH IARS2 SMARCE1 EIF3KP3 RIC8B PRM3 MTCO2P33 SNRPA1 ENSG00000238842 AL359237.1 ENSG00000230538 AKR1A1 ENSG00000243225 AC007599.2 TRIM3 AL139081.1 RPS2P40 VASH2 TRBJ2-5 AGAP12P ENSG00000248846
NDUFB6 MIR638 DHDDS RNU6-881P AC068254.1 UBL4B TIAL1P1 PLAUR ENSG00000225401 FNDC3B PDIA5 ZBP1 ENSG00000279357 ENSG00000199622 ZNF276 ENSG00000235308 DMC1 RNFT2 DET1 ENSG00000280070 MIR559 ENSG00000253567 ENSG00000224647 SGCG PHACTR3-AS1
CYP2C18 AF067845.4 AC010320.1 LMF2 AC103876.1 ISOC2 NPM1 NUDT5 AC024257.4 GTPBP8 ENSG00000253794 MIR4690 PDCL2 PHETA2 AP006621.1 PRDM14 MIR7702 AL592146.1 LOC100422398 APOC1P1 SMIM22 ZNF460 CLEC14A LINC00308 LINC02120
CFAP20DC-AS1 RPL17P17 BCAT1 ENSG00000238066 HTR3D MYLK AC022405.1 AC026414.1 ENSG00000257135 OR1I1 PCDHA6 ENSG00000274627 ENSG00000263551 ENSG00000279591 DUS4L ASPRV1 ENSG00000254352 LINC00972 LINC00343 ENSG00000227179 RNA5SP234 ENSG00000234232 ENSG00000275860 ENSG00000230626 SH2B2
DPPA3P6 NFASC ATP8B1 ENSG00000239985 AC130324.3 PPID MFNG AC007036.1 RPL7AP53 RPS15AP4 TCP1P3 LOC105375050 CIMAP1D ENSG00000258826 ENSG00000229048 ZSCAN5C LNCOC1 AC010624.2 STIL SLC7A5 CCL3 NMD3 CTXN3 RN7SL715P HAS2-AS1
ENSG00000251623 BX539320.1 AC073323.1 ENSG00000249212 CREBRF MIR4513 RNU2-64P ZYG11B CDC50A UQCC5 GABBR1 VEZTP1 ENSG00000231841 DCAF16 HARS1 LOC124900463 ENSG00000255115 PCSK6-AS1 ENSG00000235060 OR2W4P PPM1J HCN3 MARCKS RNU6-821P RNVU1-19
